DNAH10 (Homo sapiens): relations recorded in curated interaction databases

DNAH10 interacts with ACTR1A (BioGRID) [PMID 34079125]; BIRC3 (BioGRID) [PMID 30948266]; CANX (IntAct/BioGRID) [PMID 29568061]; CLEC4D (BioGRID) [PMID 34709727]; DCTN2 (BioGRID) [PMID 34079125]; DISC1 (IntAct) [PMID 31413325]; EPHA1 (IntAct/BioGRID) [PMID 35384245]; EPHB2 (IntAct/BioGRID) [PMID 35384245]; GAN (BioGRID) [PMID 26460568]; GATA4 (IntAct/BioGRID) [PMID 35140242]; H2BC18 (IntAct/BioGRID) [PMID 30021884]; H2BC9 (IntAct/BioGRID) [PMID 30021884]; H3-4 (IntAct/BioGRID) [PMID 30021884]; IGF1R (IntAct/BioGRID) [PMID 35384245]; KIF14 (BioGRID) [PMID 31586073]; LINC00839 (BioGRID) [PMID 30631154]; MST1R (IntAct/BioGRID) [PMID 35384245]; NKX2-5 (IntAct/BioGRID) [PMID 35140242]; PRKN (BioGRID) [PMID 35256949]; PSMD14 (BioGRID) [PMID 30745168]; TBC1D32 (BioGRID) [PMID 32060556]; TMPRSS2 (BioGRID) [PMID 34709727]; TP53 (BioGRID) [PMID 32807901].